Gene set: MP:0005650 abnormal limb bud morphology
Species: Mus musculus
Database: Enrichr library MGI Mammalian Phenotype 2017
Set type: genes associated with a phenotype

Genes (39):
Rpgrip1l, Tbx15, TP63, Pcsk5, Tcf7l1, Chuk, Dpf2, Myo18a, Intu, Dkk1, Jag2, Hand2, Tmem132a, Nog, Ift140, Kif7, Cox7c, Dnajc16, Reck, Grem1, Psen1, Pbx1, Gas1, Krit1, Arid3a,
Ift88, Rad51d, Stip1, Slc25a3, Sfn, Gli3, Hand1, Vhl, Mycn, Rab34, Fgf10, Lrp1, Csnk2a1, Sufu
